GO term: ubiquinone biosynthesis complex
Species: Homo sapiens
Database: Gene Ontology annotations
Description: A protein complex composed of enzymes and accessory factors of the ubiquinone (CoQ) biosynthesis pathway. In E. coli, the complex is composed of seven proteins: UbiE, F, G, H, I, J and K. In eukaryotes, the complex is located on the matrix face of the inner mitochondrial membrane and includes COQ3, COQ4, COQ5, COQ6, COQ7, COQ9.
Identifier: GO:0110142
Synonyms: complex Q; CoQ Biosynthetic Complex; CoQ metabolon; CoQ-synthome; Ubi complex
Parent terms: is a catalytic complex
Aspect: cellular component
Evidence codes: IPI physical interaction

Genes annotated directly (6):
- COQ3 (coenzyme Q3, methyltransferase): part of, IPI PMID:27499296
- COQ9 (coenzyme Q9): part of, IPI PMID:27499296
- COQ4 (coenzyme Q4): part of, IPI PMID:27499296
- COQ6 (coenzyme Q6, monooxygenase): part of, IPI PMID:27499296
- COQ5 (coenzyme Q5, methyltransferase): part of, IPI PMID:27499296
- COQ7 (coenzyme Q7, hydroxylase): part of, IPI PMID:27499296
